Organism: Homo sapiens
Source: Gene Ontology annotations
Aspect: biological process
Evidence codes: TAS traceable author statement

Genes annotated directly: involved in, TAS (6):
CYP24A1 CYP26A1 CYP26B1 CYP26C1 CYP27B1 CYP2R1

Further genes annotated to more specific terms (25):
CYP3A4, MTHFS, RFK, PSAT1, UBIAD1, PDXK, PLPBP, SLC25A19, CBR3, PNPO, ALPL, CYP4F3, FGF23, SLC19A2, CYP4F12, SLC19A3, CYP4F8, BCO1, CYP4F2, THTPA, CYP27A1, TPK1, CYP2W1, PDXP, CYP4F11

GO term: vitamin metabolic process
The chemical reactions and pathways involving vitamins. Vitamin is a general term for a number of unrelated organic substances that occur in many foods in small amounts and that are necessary in trace amounts for the normal metabolic functioning of the body. Vitamins may be water-soluble or fat-soluble and usually serve as components of coenzyme systems.
Identifier: GO:0006766
Synonyms: vitamin metabolism
Parent terms: is a small molecule metabolic process
Child terms with annotated genes: vitamin biosynthetic process (16); vitamin catabolic process (16); vitamin B6 metabolic process (6)
